MPP3
Homo sapiens, Harmonizome dataset Pathway Commons Protein-Protein Interactions

membrane protein, palmitoylated 3 (MAGUK p55 subfamily member 3). This gene product is a member of a family of membrane-associated proteins termed MAGUKs (membrane-associated guanylate kinase homologs). MAGUKs interact with the cytoskeleton and regulate cell proliferation, signaling pathways, and intracellular junctions. This protein contains a conserved sequence, called the SH3 (src homology 3) motif, found in several other proteins that associate with the cytoskeleton and are suspected to play important roles in signal transduction. Alternatively spliced transcript variants have been identified. One transcript variant is experimentally supported, but it doesn't encode a protein. [provided by RefSeq, Jul 2008] (NCBI Entrez Gene Database, 4356)

Link: http://www.ncbi.nlm.nih.gov/gene/4356
Set type: interacting protein
Association: protein-protein associations from low-throughput or high-throughput protein-protein interaction data
Measurement: association by data aggregation

Genes (30):
- APP (amyloid beta precursor protein)
- ARL2BP (ARF like GTPase 2 binding protein)
- CADM1 (cell adhesion molecule 1)
- CCDC137 (coiled-coil domain containing 137)
- CRABP1 (cellular retinoic acid binding protein 1)
- ERBIN (erbb2 interacting protein)
- EZR (ezrin)
- FAM171B (family with sequence similarity 171 member B)
- GNG7 (G protein subunit gamma 7)
- HAP1 (huntingtin associated protein 1)
- HSH2D (hematopoietic SH2 domain containing)
- IDUA (alpha-L-iduronidase)
- INSM1 (INSM transcriptional repressor 1)
- KBTBD4 (kelch repeat and BTB domain containing 4)
- L3MBTL2 (L3MBTL histone methyl-lysine binding protein 2)
- MCM2 (minichromosome maintenance complex component 2)
- MDH1 (malate dehydrogenase 1)
- MORN2 (MORN repeat containing 2)
- NOA1 (nitric oxide associated 1)
- PLK2 (polo like kinase 2)
- QTGAL (queuosine-tRNA galactosyltransferase)
- RAB31 (RAB31, member RAS oncogene family)
- RPS2 (ribosomal protein S2)
- RRAGC (Ras related GTP binding C)
- SCN2A (sodium voltage-gated channel alpha subunit 2)
- SF3B3 (splicing factor 3b subunit 3)
- SRPK2 (SRSF protein kinase 2)
- TIRAP (TIR domain containing adaptor protein)
- TMEM37 (transmembrane protein 37)
- TRIM41 (tripartite motif containing 41)
